# elongin complex

Organism: Caenorhabditis elegans
Source: Gene Ontology annotations
Aspect: cellular component
Evidence codes: IBA biological aspect of ancestor; IEA electronic annotation

A transcription elongation factor complex that suppresses RNA polymerase II pausing, and may act by promoting proper alignment of the 3'-end of nascent transcripts with the polymerase catalytic site. Consists of a transcriptionally active Elongin A subunit (about 100 kDa) and two smaller Elongin B (about 18 kDa) and Elongin C (about 15 kDa) subunits.

Genes annotated directly (5):
- elb-1 (Ubiquitin-like domain-containing protein): part of, IEA; IBA
- elc-1 (Elongin-C): part of, IBA
- elc-2 (Elongin-C): part of, IBA
- F54F7.10 (Elongin-C): part of, IBA
- tceb-3 (Transcription elongation factor B polypeptide 3): part of, IEA

Identifier: GO:0070449
Synonyms: elongin (SIII) complex; transcription elongation factor SIII complex; transcription factor B (SIII) complex
Parent terms: is a transcription elongation factor complex
